Neuronal ribonucleoprotein granule
Homo sapiens, Enrichr library Jensen COMPARTMENTS

Set type: proteins located in a subcellular compartment
Resource: http://compartments.jensenlab.org/

Genes (23):
AGO2, ARC, BDNF, CAPRIN1, CARM1, CPEB1, DDX1, ELAVL4, FMR1, FXR2, GRIA4, HNRNPA3, HSA-MIR-9-5P, HTT, KHSRP, MN1, PQBP1, PURA, RBM8A, SAMD4A, SFPQ, STAU1, TARDBP
